Organism: Homo sapiens
Source: MSigDB 2026.2.Hs, GO biological process

Members (13):
- RRM1 (ribonucleotide reductase catalytic subunit M1)
- DCTD (dCMP deaminase)
- TYMP (thymidine phosphorylase)
- NT5M (5',3'-nucleotidase, mitochondrial)
- SHMT1 (serine hydroxymethyltransferase 1)
- NT5C (5', 3'-nucleotidase, cytosolic)
- DUT (deoxyuridine triphosphatase)
- TK1 (thymidine kinase 1)
- UPP1 (uridine phosphorylase 1)
- UPP2 (uridine phosphorylase 2)
- TYMS (thymidylate synthetase)
- NT5C3A (5'-nucleotidase, cytosolic IIIA)
- RRM2 (ribonucleotide reductase regulatory subunit M2)

Set: GOBP_DTMP_METABOLIC_PROCESS
dTMP metabolic process
Exact source: GO:0046073
